Compound: CALCIMYCIN
Species: Homo sapiens
Database: Probes & Drugs

Targets (22):
- ALDH1A1 (aldehyde dehydrogenase 1 family member A1): biochemical pActivity 4.7
- BLM (BLM RecQ like helicase): biochemical pActivity 4.8
- DDIT3 (DNA damage inducible transcript 3): biochemical pActivity 6.8
- FBXO3 (F-box protein 3): biochemical pActivity 4.75
- GAA (alpha glucosidase): biochemical pActivity 4.45
- GMNN (geminin DNA replication inhibitor): biochemical pActivity 5.8
- HPGD (15-hydroxyprostaglandin dehydrogenase): biochemical pActivity 4.55
- HSP90AA1 (heat shock protein 90 alpha family class A member 1): biochemical pActivity 5.97
- HTT (huntingtin): biochemical pActivity 6.05
- KDM4E (lysine demethylase 4E): biochemical pActivity 4.93
- LMNA (lamin A/C): biochemical pActivity 5.52
- MAPK1 (mitogen-activated protein kinase 1): biochemical pActivity 4.62
- MAPT (microtubule associated protein tau): biochemical pActivity 4.65
- MTOR (mechanistic target of rapamycin kinase): cellular pActivity 5.6
- NFO: biochemical pActivity 5.4
- NPSR1 (neuropeptide S receptor 1): biochemical pActivity 5.9
- PF3D7_1443900: biochemical pActivity 6.09
- PMP22 (peripheral myelin protein 22): biochemical pActivity 5.22
- PTPN11 (protein tyrosine phosphatase non-receptor type 11): biochemical pActivity 5.05
- RECQL (RecQ like helicase): biochemical pActivity 4.45
- RORC (RAR related orphan receptor C): biochemical pActivity 5.9
- XBP1 (X-box binding protein 1): biochemical pActivity 5.85
